dexamethasone
Homo sapiens, DSigDB

Evidence: text mining of abstracts

Genes named with it (193):
- CYP2C8: PMID 20666625, 22673009, 22673009, 24289088, 20012030, 23076610
- PIAS2: PMID 21121775, 22952414, 21354648, 20701225, 22966019, 22140034
- SH3PXD2A: PMID 21902684, 24073287, 22046301, 24455967, 23233603, 23891188
- STAT3: PMID 23825665, 22210382, 24640968, 24640968, 20039267, 20039267
- CYCS: PMID 24859019, 21611191, 22949856, 19914305, 19723525, 20889222
- CD8A: PMID 24486233, 23851605, 25010215, 20814235, 24192564, 22904262
- MPO: PMID 21971656, 20864659, 23521363, 23088848, 23816261, 24054494
- SLC2A4: PMID 24395372, 22330066, 21373767, 23292944, 19819682, 22457141
- MUC5AC: PMID 22174748, 23232516, 23392704, 21780541, 21146625, 23328517
- ALB: PMID 20400291, 22787488, 20573517, 24967184, 20171365, 20706037
- IL12B: PMID 22562975, 22562975, 22197008, 20107188, 22791338, 22791338
- FN1: PMID 24033951, 23548621, 22080335, 22553652, 22531697, 23060286
- RASGRF1: PMID 24640968, 20953206, 25084468, 21350311, 21751216, 22368253
- CDH2: PMID 20971111, 23060286, 22285171, 22754600, 22754600, 23566898
- ARCN1 (archain 1 coat protein complex I subunit delta): PMID 21402331, 23964116, 25013803, 22984532, 20566376, 21860221
- LPL: PMID 24117812, 21805466, 22164306, 22972030, 21294661, 24338386
- CXXC1: PMID 24904922, 23083071, 23711675, 21035140, 20089608, 21915227
- PTPRC: PMID 20058244, 24014207, 23831361, 21227403, 21632854, 24824854
- MID1: PMID 20717928, 20822481, 20666741, 24169030, 22009963, 20701465
- VDR (vitamin D receptor): PMID 22422823, 20564225, 22687401, 20398752, 21868377, 19897601
- TNF: PMID 23583708, 21646349, 22164858, 22345065, 24278557, 23264746
- IL4: PMID 24480719, 22145772, 21439397, 22092970, 21690049, 21690049
- SLC52A2 (solute carrier family 52 member 2): PMID 21620699, 22212433, 22971584, 24579728, 20354104, 21084653
- LDHA: PMID 24952705, 22913456, 21292384, 21789688, 25075062, 24064060
- LEP: PMID 22197587, 22981312, 25049989, 25054681, 21292384, 23318497
- TJP1: PMID 20018370, 19855054, 19995929, 23207448, 20090922, 20967520
- AURKB: PMID 24811177, 21377197, 22250980, 21083983, 23948771, 20551277
- CDT1: PMID 19962350, 19962350, 23409949, 23409949, 23409949, 21825263
- ESR1: PMID 21911936, 23417569, 20079402, 21357268, 21689408, 23843231
- P2RY2: PMID 24155675, 22705688, 22241354, 23687442, 24021805, 22491047
- ARSA: PMID 21519222, 21313904, 24223343, 20571294, 23539236, 23634564
- CYREN: PMID 24372418, 21637964, 21716833, 20444751, 23865085, 22784482
- IFNG: PMID 21719114, 22536131, 21690049, 23814356, 20335125, 19373131
- ACKR5: PMID 20179016, 22774986, 24759789, 21130816, 24204939, 21787693
- MTR: PMID 21088435, 21039734, 24433027, 24845180, 24014207, 20203147
- PNPLA3: PMID 22197587, 20094971, 23151361, 21524281, 20600433, 20403027
- NSG1: PMID 22314662, 20174656, 20068362, 20088794, 20382844, 22975377
- CSF3: PMID 22072548, 22072548, 22072548, 22519863, 24156441, 24156441
- KRT6B: PMID 22145255, 21710761, 23279452, 24448120, 23141440, 23410069
- CSF2: PMID 20980743, 21755594, 21246922, 23002039, 20381852, 21705618
- BMP4: PMID 22552703, 21083986, 20822481, 20953206, 20953206, 23242523
- F9: PMID 23347132, 23576875, 23118506, 20645929, 21464892, 24523826
- POLD4: PMID 20639509, 23174823, 22515890, 22000455, 22947346, 21825007
- MTOR (mechanistic target of rapamycin kinase): PMID 20100206, 24691715, 21733849, 19818818, 22213594, 23349887
- CYP2B6 (cytochrome P450 family 2 subfamily B member 6): PMID 21596114, 20354104, 20041653, 22301272, 25080184, 22994453
- ICAM1: PMID 25095618, 25095618, 20103715, 21318109, 23060286, 21433061
- GGH: PMID 23211309, 20411340, 21350304, 24553818, 24440271, 21777655
- RUNX2: PMID 20510190, 23943595, 19751101, 20666741, 24169030, 22009963
- MYOC: PMID 20595200, 23652493, 20932969, 21911581, 19696178, 22531697
- INS: PMID 24106724, 21084442, 20660300, 22311206, 21274846, 23759379
- IL13: PMID 23232516, 23232516, 21067470, 21657966, 22330698, 23392704
- GINS1: PMID 23522612, 20602854, 22132201, 20973747, 24141118, 24611103
- FOXO1: PMID 19965929, 24448589, 21385937, 22166204, 23555761, 21209015
- HEBP1: PMID 22249489, 21845880, 23910525, 24200062, 25071366, 25071366
- CYGB: PMID 20702826, 23916975, 20556613, 24111897, 21769602, 22370628
- BCL2: PMID 23598055, 23489763, 19874442, 21571041, 23116244, 22442678
- IL27: PMID 22197587, 23023384, 24156448, 23818913, 21690049, 23593840
- CD86 (CD86 molecule): PMID 22954907, 20581660, 20193257, 24985179, 24122349, 20638153
- RNASEH2A: PMID 24055298, 23647419, 23647419, 22285804, 22276160, 22276160
- CCL5: PMID 23451115, 25030847, 25030847, 21483789, 23951170, 24151607
- ATP8A2: PMID 19952437, 22210382, 21237131, 22888420, 21213053, 25016859
- ASRGL1: PMID 21487840, 20717928, 20510190, 24849432, 22321377, 24137961
- BTF3P11: PMID 20513175, 20306217, 22791764, 21383509, 19875485, 22371791
- NELFCD: PMID 20862679, 21282414, 25010215, 22219499, 22119043, 23506987
- CA3: PMID 20483023, 23274838, 22388926, 22334122, 23825125, 21403895
- PAX3: PMID 20382844, 22422618, 23452113, 22207485, 21415556, 23907123
- TP53: PMID 21679253, 23506191, 24801718, 23759586, 23759586, 21824051
- IGF1: PMID 19815587, 20171365, 21325373, 24816923, 21795670, 19995850
- TRIM63: PMID 21807613, 22354783, 23866982, 22166204, 23555761, 22705301
- PRL: PMID 22230894, 20093282, 21933864, 22064387, 24040800, 21624574
- PHETA1: PMID 21657966, 22949029, 21536970, 22475310, 21703684, 22465130
- FOXP3: PMID 21265093, 23286953, 22349593, 24211714, 23865833, 22219499
- PER2: PMID 23620290, 21182399, 24202686, 24202686, 21458659, 22217103
- PLXNA3: PMID 22270749, 21665212, 22091293, 20407035, 21102966, 23874079
- CD34: PMID 23522153, 21529755, 20223731, 21883270, 21566655, 24732093
- FGF13: PMID 20015768, 21386914, 21586666, 22000455, 22000455, 20953206
- EGF: PMID 21764105, 24228035, 21048969, 21532157, 21532157, 20178796
- PRDX2: PMID 22701740, 24523910, 24308950, 22922069, 20007293, 22546724
- BBS9: PMID 23973630, 21112257, 24350542, 20855075, 19846264, 24468370
- TWIST1: PMID 22535594, 23574729, 20119887, 23480295, 22261010, 21471169
- THY1: PMID 21720802, 24721707, 23594804, 23594804, 21547695, 21171822
- NFKB2: PMID 21988429, 19818768, 21571041, 23479142, 21630567, 23876746
- PPP1R12A: PMID 23928834, 21318109, 22643864, 22643864, 21860221, 23142809
- IGFBP1: PMID 19911113, 21060251, 22676065, 20851201, 21292384, 20668023
- THOC1: PMID 21093988, 21298632, 24680291, 22751268, 24239430, 23076610
- F3: PMID 22679364, 21776288, 23104518, 21048969, 23347132, 21298557
- BMAL1: PMID 23620290, 20446921, 22936800, 22936800, 23141960, 24327317
- CCL4L2: PMID 23237655, 22410382, 21262999, 21753131, 21395697, 21739457
- TLR4: PMID 22119043, 22387445, 23402753, 23402753, 21039738, 20193257
- HDAC2: PMID 22483981, 24721407, 20555024, 22798432, 22422618, 24030221
- AGT: PMID 20075846, 20153828, 23239167, 20543085, 19887855, 23948771
- GCK: PMID 20564115, 21803618, 21819588, 21285990, 19365737, 23118948
- HBB (hemoglobin subunit beta): PMID 24156441, 21772757, 20072152, 23035749, 23075680, 23930040
- B3GAT1: PMID 20101417, 25090823, 23407059, 25001955, 24603643, 20824481
- CSF1: PMID 19877156, 22217407, 24308950, 22047959, 20619482, 20619482
- CASP9: PMID 21611191, 21216952, 21538932, 21954216, 20805366, 21047686
- IRF6: PMID 23300676, 23727100, 24244697, 22314662, 21228611, 21598928
- OPTN: PMID 22236730, 23023384, 22309277, 24526008, 23294717, 22032841
- PPARG: PMID 23600212, 23220379, 22536411, 24941809, 21355291, 23483612
- CSPG4: PMID 22972852, 19715387, 20851201, 22795539, 23471715, 19722282
- RHO: PMID 23060033, 22548046, 24927143, 23945638, 24659860, 21764136
- SLC25A20: PMID 19821152, 23991587, 21936372, 23274838, 20064858, 23183099
- G6PC1: PMID 20622468, 23058912, 23058912, 22033300, 24112234, 22676303
- CBL: PMID 24583640, 24722056, 22886144, 23907015, 20955697, 22164306
- CDKN2A: PMID 23561937, 22314662, 21705618, 25056791, 21189951, 23582988
- DUSP8: PMID 19940143, 22237309, 21718312, 21718312, 20381849, 23703529
- PRRT2: PMID 21364618, 23397032, 23186588, 22030390, 23410057, 21703684
- PTH: PMID 24020237, 24301537, 21476039, 22936800, 21518242, 21353764
- NFKB1: PMID 20407229, 20128647, 20225658, 20193257, 20204302, 20214073
- BRD2: PMID 24816519, 24482950, 21673469, 21171267, 24672547, 20569103
- SLC9A7: PMID 20153828, 22294744, 20950207, 20950207, 22012806, 21865597
- CRH: PMID 22893796, 22734038, 22840287, 24680291, 19818562, 23291044
- ROCK1: PMID 20230687, 20565707, 20196646, 22479536, 20580899, 22969074
- PTK2B: PMID 21756583, 23154295, 20005955, 22031784, 21209015, 23060545
- BMP2: PMID 22100346, 22100346, 24904922, 19857615, 19857615, 21763621
- F7: PMID 20877626, 21909400, 21791059, 21803700, 21262999, 22772968
- CD44: PMID 20058244, 21547695, 21729576, 23419151, 23419151, 22842766
- IL36G: PMID 21067617, 23593840, 23593840, 24844181, 21791059, 21395697
- HSD11B2: PMID 23115429, 20045184, 21974799, 23762608, 23241228, 21912818
- GLI2: PMID 22764570, 20668023, 24721407, 19647295, 22893213, 23696885
- EPHB2: PMID 22235328, 22341864, 20639509, 24553818, 23041063, 23907015
- AKR1B1: PMID 20573576, 20035825, 22999881, 24315100, 20146354, 21681646
- CXCL1: PMID 20219579, 22030312, 23237655, 23665907, 23776670, 22211698
- HPD: PMID 22523192, 24968268, 23872272, 22474390, 21092637, 24601085
- ABCA1: PMID 20836156, 19738601, 23573276, 23863900, 23876746, 20043883
- CASP3: PMID 22977849, 20681308, 22008524, 24886779, 21365454, 22388926
- VIM (vimentin): PMID 21435389, 24021185, 22754600, 23336298, 21245955, 20036968
- NR3C2: PMID 22445725, 20809212, 20064858, 22564976, 21281618, 21164267
- SLC7A1: PMID 21997536, 21661414, 22198064, 25016859, 22380494, 22269969
- GPX1: PMID 21807391, 21807391, 23910525, 22380494, 19896497, 20735180
- IFNA1: PMID 24211843, 23376130, 23951170, 23905758, 24069182, 21832855
- IL3 (interleukin 3): PMID 21127173, 20934541, 22515890, 20133611, 22023762, 23831361
- MMP9: PMID 23375887, 24567948, 24567948, 22282461, 21941784, 21941784
- CCL11: PMID 22947346, 24142710, 23142555, 23349887, 23349887, 21256726
- TLR3: PMID 20493849, 23658644, 21617192, 19597128, 19597128, 21653747
- AWAT2: PMID 23899304, 22258125, 22064387, 24107973, 23912843, 24827696
- MSC: PMID 22116649, 20946104, 23746285, 19726532, 22123583, 24228035
- BDNF-AS: PMID 22445725, 21603940, 23328256, 21530554, 24582626, 23878391
- TRAPPC9: PMID 20063004, 20225253, 20635575, 21127173, 23816261, 20855247
- NONO: PMID 21224738, 22026503, 21078706, 22713907, 22237309, 21347384
- TYRP1: PMID 23076610, 22522271, 22549969, 22286783, 20606359, 23777345
- HMOX1: PMID 22100389, 22100389, 24144058, 21729576, 24693424, 20932343
- CYP21A2: PMID 20214835, 24293885, 20392211, 20550539, 24606108, 24606108
- PRCP: PMID 19776646, 22774986, 21467193, 24114932, 22250980, 23403744
- IL6: PMID 22164858, 20400291, 22520258, 23220379, 23007643, 21801830
- IL2: PMID 24143372, 23582490, 24211714, 22561063, 22561063, 21377197
- FBXO32: PMID 20169591, 23866982, 22166204, 23555761, 22705301, 22422665
- HNF4A: PMID 20635575, 22886144, 23041063, 20622468, 23582132, 21540288
- MMP2: PMID 21277400, 23780780, 23462748, 23462748, 21896846, 23033490
- IL1B: PMID 20127399, 20513175, 22548303, 22332580, 22332580, 21623929
- EDN1: PMID 24175050, 19874442, 21500977, 21500977, 20638037, 20638037
- PR@: PMID 24723438, 24777883, 22511615, 20205253, 20223731, 20447951
- SERPINB2: PMID 23835737, 23835737, 23116564, 21524281, 21524281, 22153537
- PDE4A: PMID 22952743, 23121078, 20074667, 23272120, 20392484, 20392484
- POMC: PMID 20136686, 23901591, 20036466, 20146391, 24192527, 21883533
- COX8C: PMID 24644991, 23093981, 20010621, 20654654, 20844262, 21929667
- FABP4: PMID 22275760, 19965929, 25068083, 22503826, 23620084, 21350315
- ISYNA1: PMID 21598928, 20581740, 24187870, 21997536, 24404340, 24916807
- PGR: PMID 22014147, 22103566, 21681646, 22740493, 22769735, 22685253
- PPT1: PMID 23588387, 23140021, 25001955, 21125277, 19883748, 22000300
- DDR2: PMID 20920724, 20027480, 23015950, 20547173, 21458959, 24582626
- FBRS: PMID 24102479, 22993460, 22978277, 20860137, 22125787, 22692324
- MYC: PMID 19857615, 23693080, 23872705, 23872705, 22792400, 23233612
- CASP8: PMID 20671745, 21954216, 20805366, 23685456, 20338162, 20809280
- FOXO3: PMID 21377197, 19883628, 24717973, 21209015, 20079455, 19955483
- TAOK1 (TAO kinase 1): PMID 22185489, 22634628, 21807391, 23994062, 22008847, 20566376
- MAPK3: PMID 19892010, 19733225, 23573276, 24732107, 20464482, 21350311
- BCL2L1: PMID 24721707, 21571041, 21121775, 24254559, 21940343, 22479469
- APP: PMID 23651588, 20506830, 20506830, 20506830, 22484447, 24956824
- MYOM2: PMID 21699382, 23318971, 21328431, 23975678, 23243282, 23520399
- CPB1: PMID 21467193, 21625068, 21625068, 20169056, 20186151, 20529578
- VEGFA: PMID 21311201, 20453526, 20495752, 22427602, 21182399, 20015768
- REG3A: PMID 22868016, 24411135, 19915480, 24684726, 22685253, 22849859
- HTR3A: PMID 23647207, 20467757, 23098425, 23986046, 21789017, 23062719
- NR3C1: PMID 21305055, 21777031, 24128353, 22673009, 21602840, 21646349
- NGF: PMID 25022107, 19883748, 22876446, 23118506, 20549223, 24667984
- IL2RA: PMID 21265093, 24143372, 24594346, 21543587, 23266095, 22349593
- PCNA: PMID 23159472, 23671449, 20644209, 20410283, 21973234, 21167253
- MSTN (myostatin): PMID 20980549, 23516508, 21325373, 21325373, 22939086, 20844262
- ENG: PMID 21720802, 23380266, 21171822, 20403027, 22613441, 22457746
- GCG: PMID 23354098, 23354098, 19995850, 20171190, 23151361, 23151361
- CCL3: PMID 22306235, 24608810, 25052606, 24933712, 22777957, 23625984
- IL10: PMID 23322692, 20230687, 23717310, 24806147, 23001956, 24526008
- HLP: PMID 22673009, 21209230, 22370628, 20734049, 23053255, 21104646
- TNFSF11: PMID 20513175, 19877156, 21569702, 22948540, 19911374, 23393600
- SFTPB: PMID 22367784, 22367784, 23023065, 21398497, 23176317, 23354098
- MCL1: PMID 24030633, 19965632, 19914305, 23611130, 24691427, 22772968
- CAV3: PMID 22377966, 22377966, 19926744, 24294850, 21930911, 21930911
- SGK1: PMID 23339081, 24811177, 24657276, 19965929, 22250980, 20110688
- CD4: PMID 22580216, 23971188, 20862679, 24899497, 24486233, 21531096
- CEACAM1 (CEA cell adhesion molecule 1): PMID 21484764, 19663986, 20064085, 22526493, 22428545, 23594804
- TLR2: PMID 20493849, 20434477, 20354173, 20551157, 22160306, 20016195
- IL5: PMID 23321997, 23327882, 19278800, 21633034, 21215348, 23717169
